Structure: twin sensillum of margin 1
Species: Drosophila melanogaster
Database: Alliance of Genome Resources curated wild-type expression
Description: One of two large campaniform sensilla at the most distal point of the wing margin of the distal costa. It is innervated by the first born of the twin sensilla neurons.
Identifier: FBbt:00004338
Synonyms: d-TSM; distal twin sensillum of the wing margin; wing nerve TSM(1)
Parent terms: is a wing campaniform sensillum; part of wing margin

Genes expressed here (1):
- sc (scute): (third instar larval stage, in situ reporter) PMID:7649474
